Gene list: EFO27-ovary
Species: Homo sapiens
Database: Enrichr library Achilles fitness
Set type: genes whose shRNA knockdown changes the fitness of a cancer cell line more than in other lines
Resource: http://www.broadinstitute.org/achilles

Fitness increased (38):
ATP10A, CACNG4, CHRNB2, CLXN, CSE1L, DDAH1, DDX6, DUS1L, EPS15, HNRNPK, INSM2, ITGAV, KDM1A, MOB3A, NEDD8, NFRKB, NSMCE1, OAZ1, PEDS1, PPP2CA, PRPF38B, PSMA4, PSMB5, RFC1, RPAP1,
RUVBL1, SLC37A1, SLC5A9, SNRPD1, SPATA8, TUBB, UBC, URI1, WBP11, WDR18, WNK1, ZFR, ZNF624

Fitness decreased (39):
- YWHAQ (tyrosine 3-monooxygenase/tryptophan 5-monooxygenase activation protein theta)
- KIFC1 (kinesin family member C1)
- PHACTR3 (phosphatase and actin regulator 3)
- LPCAT2 (lysophosphatidylcholine acyltransferase 2)
- ARNT (aryl hydrocarbon receptor nuclear translocator)
- TCN2 (transcobalamin 2)
- USP18 (ubiquitin specific peptidase 18)
- IMPG2 (interphotoreceptor matrix proteoglycan 2)
- ARHGAP15 (Rho GTPase activating protein 15)
- GNE (glucosamine (UDP-N-acetyl)-2-epimerase/N-acetylmannosamine kinase)
- PRSS30P (serine protease 30, pseudogene)
- CDH3 (cadherin 3)
- EGLN1 (egl-9 family hypoxia inducible factor 1)
- SMU1 (SMU1 DNA replication regulator and spliceosomal factor)
- IL27RA (interleukin 27 receptor subunit alpha)
- IFT54 (intraflagellar transport 54)
- GNA14 (G protein subunit alpha 14)
- HYLS1 (HYLS1 centriolar and ciliogenesis associated)
- ISCU (iron-sulfur cluster assembly enzyme)
- PDE9A (phosphodiesterase 9A)
- CDH5 (cadherin 5)
- ERCC6 (ERCC excision repair 6, chromatin remodeling factor)
- TBC1D2B (TBC1 domain family member 2B)
- GZMM (granzyme M)
- SLCO1B1 (solute carrier organic anion transporter family member 1B1)
- PRPF38A (pre-mRNA processing factor 38A)
- CYB561 (cytochrome b561)
- JMJD1C (jumonji domain containing 1C)
- PDE6B (phosphodiesterase 6B)
- MLEC (malectin)
- OGFR (opioid growth factor receptor)
- GNG7 (G protein subunit gamma 7)
- EPS8 (EGFR pathway substrate 8, signaling adaptor)
- CD79A (CD79a molecule)
- CBFA2T3 (CBFA2/RUNX1 partner transcriptional co-repressor 3)
- LOC441528
- NCOA4 (nuclear receptor coactivator 4)
- FGF13 (fibroblast growth factor 13)
- HDAC1 (histone deacetylase 1)
